Organism: Escherichia coli K-12
Source: Gene Ontology annotations
Aspect: biological process
Evidence codes: IBA biological aspect of ancestor

Genes annotated directly (1):
- nudC (RNA decapping hydrolase): involved in, IBA

GO term: NAD+ catabolic process
The chemical reactions and pathways resulting in the breakdown of nicotinamide adenine dinucleotide (NAD+), a coenzyme that interconverts with its reduced form, NADH, in many redox and catabolic reactions.
Identifier: GO:0019677
Synonyms: NAD (oxidized) catabolic process; NAD (oxidized) catabolism; NAD (reduced) catabolic process; NAD (reduced) catabolism; NAD breakdown; NAD catabolic process
Parent terms: is a purine nucleotide catabolic process; is a pyridine nucleotide catabolic process; is a NAD+ metabolic process
